Organism: Homo sapiens
Source: GenCC gene-disease validity submissions

Genes (1):
- ZNHIT3 (zinc finger HIT-type containing 3): moderate (autosomal recessive, Ambry Genetics); limited (autosomal recessive, Labcorp Genetics (formerly Invitae)) PMID:28335020 PMID:31048081; supportive (autosomal dominant, Orphanet) PMID:28335020; strong (autosomal recessive, PanelApp Australia) PMID:28335020 PMID:31048081

Disease: PEHO syndrome
Identifier: MONDO:0009841
